microRNA set: oxidised low-density lipoprotein particle receptor activity (GO:0150025)
Species: Mus musculus
Database: miEAA, GO Annotations indirect mature

microRNAs (2):
mmu-miR-201-5p, mmu-miR-29a-3p
